Organism: Homo sapiens
Source: ChEA3 tissue library, ovary
Content: genes co-expressed with the factor in samples of this tissue

Co-expressed genes (300):
KRTAP2-3, BATF3, TWIST2, TEAD4, CLMB, MRPS2, CDC20, VSTM1, WNT5B, LRRC20, AP2S1, NOC4L, TUBA1C, GAPDH, RPS15P5, SLX9, BAX, CDC42EP2, ALYREF, PYY2, CDC37, PITX1, ATAD3A, PHF19, URM1,
HMGA1, GNA15, FJX1, MARCHF4, RUVBL2, MED19, PSMD2, NUDC, RPSAP22, MT2A, GRWD1, TK1, BOP1, PERM1, B4GALT2, VIM, CDH4, C11orf68, HOMER3, FOSL1, RP11-269M20.1, TMEM171, PLK1, SNAPC2, RRS1,
TMEM109, SNRPA, CTDNEP1, PPP1R14B, AGPAT2, PROSER2, GABBR2, CDCA4, UBE2SP2, CCDC86, GADD45GIP1, RRP7A, SRM, KRT33B, G0S2, CLTB, NTSR1, SMTN, WDR18, ENTR1, FOXD1, IQCJ-SCHIP1, TIE1, CDCA8, UBE2S,
TAX1BP3, ATOX1, UBALD2, SH3BP5L, MRTO4, NTF6G, NRGN, OVCA2, ENG, EXOSC4, IFRD2, CENPM, EMP3, EIF5A, GPRIN1, SGTA, SENP3-EIF4A1, ECSCR, TUBB4B, TCOF1, DOHH, DTYMK, AL161905.1, PRMT1, NCLN,
PLEK2, WDR5, JPT1, FXN, PKMYT1, CCDC137, RP11-466G12.2, KIF2C, YKT6, ZNF787, SWI5, H2AX, MRPL37, GFER, EGFL7, S100A16, MRPL4, HSPBP1, PA2G4, WDR77, CTB-60B18.6, WRAP53, YBX3, FOXM1, RPRML,
MRPL12, PTGDR2, HSF1, MAF1, SLC52A2, SNX18P26, EIF3G, TMEM250, UBE2C, BCL2L12, DAZAP1, MPDU1, PSMC3, EMC6, PARVB, FDX2, TOMM40, METTL1, AKT1S1, EMC8, ZNF668, COTL1, RNASEH2C, ADRB2, RP11-573D15.1,
CLPP, FOXL1, PKN3, TOE1, PNP, EIF3FP3, MICALL1, METAP2, CDT1, ABI3, BORCS6, DNTTIP1, MON1A, SF3B4, TSPO, SOCS1, OXCT2, GTSE1, TPD52L2, RPSAP15, LAYN, CLUH, RAB1B, SSNA1, ARHGDIA,
ORAI1, CNRIP1, DDX56, RGS10, PXN, MCM5, ZNF408, BAIAP2L2, EBNA1BP2, CHTF8, MRPL38, TWF2, RPS9, RANGAP1, PINX1, NT5C, PHB1, SHISA8, RP11-174O3.3, KCNG1, LAMTOR1, HAUS7, MGLL, EHD1, CIMIP2A,
RP11-472I20.5, SURF6, PTTG1, RBM42, AURKAIP1, PPIAP29, CAVIN1, KRTAP4-16, RECQL4, THAP4, POLDIP2, REEP4, TACC3, AC037482.2, CHCHD2P11, TIMM22, ECSIT, HNRNPM, TUBG1, NSA2, UBTD1, TEX261, MRPL11, DNLZ, CDK11B,
TBC1D2, CDC20P1, CGB2, SLC25A19, RPS19BP1, POP1, RPS2, DPM2, NICOL1, POLR3H, YDJC, RPSA2, PSMD3, ASF1B, CISD3, RHOF, MRPL52, MRPL23, SF3A3, PSMB7, PTBP1, CCT7, PLD6, EMD, SSRP1,
ELOVL1, ELAC2, MSRA, APCDD1L, ME3, SNRPB, EEF1D, UCK2, MRPS24, WDR46, KCNJ5-AS1, C19orf25, CTB-50L17.10, RP11-810D13.1, CDC34, POLR2E, SF3B5, FARSA, PEAR1, DRG2, MYEOV, ZMYND19, ADRM1, AP2M1, MRPL16,
CLDN11, NCS1, HROB, BIRC5, AC144530.1, MRM3, SPOUT1, RALY, TOMM34, PPM1G, TCHP, POC1A, PUSL1, TMEM177, KHSRP, CTC-428G20.1, TOR4A, NME1, GIT1, ZNF581, TUBB6, TIMM44, TMEM54, PYCR3, EIF3J

Transcription factor: NKX2-8 (NK2 homeobox 8)
